Organism: Homo sapiens
Source: DisGeNET, all sources
Class: Neoplastic Process

Score below 0.1, mostly text-mined (42):
CDKN2A, PDXP, CYP2D6, LAMB2, TP53, SEC14L2, CADM1, H3P10, AR, STS, CDKN1B, ENPEP, FHIT, FLNB, GSTT1, IBSP, IL1A, IL10, MAL, MCM2, MCM7, MPO, MSMB, MST1, NCK1,
NME1, PTGS2, TERC, VEGFA, USO1, TP63, NXF1, PYCARD, CPVL, TMPRSS13, LMLN, IS1, VHLL, MIR126, MIR203A, MIR375, MIR424

Disease: Cervical high grade squamous intraepithelial lesion
UMLS: C1512433
